KRTAP2-3 (Homo sapiens): relations recorded in curated interaction databases

KRTAP2-3 interacts with ADAMTSL3 (IntAct/BioGRID) [PMID 25416956, 32296183]; BAHD1 (BioGRID) [PMID 32296183]; BCL6B (BioGRID) [PMID 32296183]; BEX2 (BioGRID) [PMID 32296183]; C11orf87 (BioGRID) [PMID 32296183]; CATSPER1 (BioGRID) [PMID 32296183]; CBX2 (IntAct/BioGRID) [PMID 25416956]; CHIC2 (BioGRID) [PMID 32296183]; CNNM3 (IntAct/BioGRID) [PMID 25416956]; CREB5 (BioGRID) [PMID 32296183]; CTSZ (BioGRID) [PMID 32296183]; CXCL16 (BioGRID) [PMID 32296183]; CYSRT1 (BioGRID) [PMID 32296183]; DHX57 (BioGRID) [PMID 32296183]; DMRT3 (BioGRID) [PMID 32296183]; FAM161A (BioGRID) [PMID 32296183]; GEMIN4 (BioGRID) [PMID 32296183]; GGN (BioGRID) [PMID 32296183]; HAPLN2 (BioGRID) [PMID 32296183]; HHEX (BioGRID) [PMID 32296183]; HOXA1 (BioGRID) [PMID 32296183]; HOXB9 (BioGRID) [PMID 32296183]; IGSF8 (BioGRID) [PMID 32296183]; ITGB4 (BioGRID) [PMID 32296183]; JOSD1 (BioGRID) [PMID 32296183].
KRTAP2-3 interacts with KLHL38 (BioGRID) [PMID 32296183]; KRTAP1-1 (BioGRID) [PMID 32296183]; KRTAP10-1 (BioGRID) [PMID 25416956, 32296183]; KRTAP10-5 (IntAct/BioGRID) [PMID 25416956]; KRTAP12-4 (BioGRID) [PMID 32296183]; KRTAP4-11 (BioGRID) [PMID 32296183]; KRTAP4-12 (BioGRID) [PMID 32296183]; KRTAP4-4 (BioGRID) [PMID 32296183]; KRTAP5-11 (BioGRID) [PMID 32296183]; KRTAP5-2 (BioGRID) [PMID 32296183]; KRTAP5-9 (BioGRID) [PMID 32296183]; KRTAP9-2 (BioGRID) [PMID 32296183]; KRTAP9-3 (BioGRID) [PMID 32296183]; KRTAP9-8 (BioGRID) [PMID 32296183]; LCE1B (BioGRID) [PMID 32296183]; LCE1D (BioGRID) [PMID 32296183]; LCE1E (BioGRID) [PMID 32296183]; LCE1F (BioGRID) [PMID 32296183]; LCE2A (BioGRID) [PMID 32296183]; LCE2B (BioGRID) [PMID 32296183]; LCE2C (BioGRID) [PMID 32296183]; LCE2D (BioGRID) [PMID 32296183]; LCE3A (BioGRID) [PMID 32296183]; LCE3C (BioGRID) [PMID 32296183]; LCE3D (BioGRID) [PMID 32296183].
KRTAP2-3 interacts with LNX1 (BioGRID) [PMID 32296183]; MCRS1 (BioGRID) [PMID 32296183]; MOBP (BioGRID) [PMID 32296183]; NBPF19 (BioGRID) [PMID 32296183]; NKD1 (BioGRID) [PMID 32296183]; NOTCH2NLA (BioGRID) [PMID 32296183]; NPDC1 (BioGRID) [PMID 32296183]; NUFIP2 (BioGRID) [PMID 32296183]; OTX1 (BioGRID) [PMID 32296183]; P2RY6 (BioGRID) [PMID 32296183]; PHLDA1 (BioGRID) [PMID 32296183]; PIGS (BioGRID) [PMID 32296183]; PRKAB2 (BioGRID) [PMID 32296183]; PTPMT1 (IntAct/BioGRID) [PMID 25416956]; RHBDL1 (BioGRID) [PMID 32296183]; RPS28 (IntAct/BioGRID) [PMID 25416956]; SDC3 (BioGRID) [PMID 26871637, 32296183]; SHFL (IntAct/BioGRID) [PMID 25416956, 32296183]; SPATA3 (BioGRID) [PMID 32296183]; SPRED2 (BioGRID) [PMID 32296183]; TFAP2D (BioGRID) [PMID 32296183]; TMEM190 (IntAct/BioGRID) [PMID 25416956]; TNP2 (BioGRID) [PMID 32296183]; TRIM42 (BioGRID) [PMID 32296183]; TTPA (BioGRID) [PMID 32296183].
KRTAP2-3 interacts with VASN (BioGRID) [PMID 32296183]; VWC2 (BioGRID) [PMID 32296183]; YY1 (BioGRID) [PMID 32296183]; ZBTB24 (BioGRID) [PMID 32296183]; ZDHHC1 (BioGRID) [PMID 32296183]; ZIM2 (BioGRID) [PMID 32296183]; ZNF165 (BioGRID) [PMID 32296183]; ZNF264 (BioGRID) [PMID 32296183]; ZNF440 (BioGRID) [PMID 32296183]; ZNF491 (BioGRID) [PMID 32296183]; ZNF524 (BioGRID) [PMID 32296183]; ZNF564 (BioGRID) [PMID 32296183]; ZNF575 (BioGRID) [PMID 32296183]; ZNF578 (BioGRID) [PMID 32296183]; ZNF581 (BioGRID) [PMID 32296183]; ZNF587 (IntAct/BioGRID) [PMID 25416956, 32296183]; ZNF672 (BioGRID) [PMID 32296183]; ZNF764 (BioGRID) [PMID 32296183]; ZNF786 (BioGRID) [PMID 32296183]; ZNF792 (BioGRID) [PMID 32296183].